# potassium ion transport

Organism: Dictyostelium discoideum
Source: Gene Ontology annotations
Aspect: biological process
Evidence codes: IBA biological aspect of ancestor; IEA electronic annotation; ISS sequence or structural similarity

The directed movement of potassium ions (K+) into, out of or within a cell, or between cells, by means of some agent such as a transporter or pore.

Genes annotated directly (3):
- DDB_G0267924 (Na+/K+ ATPase): acts upstream of or within, ISS | involved in, IEA
- DDB_G0275377 (hypothetical protein): involved in, IBA
- kcnma1 (calcium-activated BK potassium channel, alpha subunit): acts upstream of or within, ISS | involved in, IEA

Genes annotated directly: involved in, IEA (4):
- DDB_G0269864 (hypothetical protein)
- DDB_G0275169 (hypothetical protein)
- ionA (ATPase, P-type cation exchange, alpha subunit)
- potA (calcium-activated BK potassium channel, alpha subunit family protein)

Further genes annotated to more specific terms (6):
- DDB_G0292412 (cation transporter)
- nhe1 (Na-H exchanger)
- DDB_G0281877 (hypothetical protein)
- DDB_G0290253 (hypothetical protein)
- DDB_G0288055 (K+ potassium transporter)
- DDB_G0292830 (hypothetical protein)

Identifier: GO:0006813
Synonyms: cellular potassium ion transport
Parent terms: is a metal ion transport
Child terms with annotated genes: potassium ion transmembrane transport (12)
